Organism: Homo sapiens
Source: Harmonizome dataset CTD Gene-Chemical Interactions
Set type: chemical
Association: gene-chemical associations by manual literature curation
Measurement: association by literature curation

Genes (9):
- AR (androgen receptor)
- CCL2 (C-C motif chemokine ligand 2)
- CCL3 (C-C motif chemokine ligand 3)
- CCL4 (C-C motif chemokine ligand 4)
- KLK3 (kallikrein related peptidase 3)
- NR3C1 (nuclear receptor subfamily 3 group C member 1)
- NR3C2 (nuclear receptor subfamily 3 group C member 2)
- POMC (proopiomelanocortin)
- VEGFA (vascular endothelial growth factor A)

Gene list: Fludrocortisone
A mineralocorticoid that has formula C21H29FO5. (Chemical Entities of Biological Interest Ontology, CHEBI_50885)
Link: http://ctdbase.org/detail.go?type=chem&acc=D005438
